Organism: Arabidopsis thaliana
Source: Gene Ontology annotations
Aspect: biological process
Evidence codes: IDA direct assay; IMP mutant phenotype

Genes annotated directly (4):
- AT3G08570 (Phototropic-responsive NPH3 family protein): involved in, IDA PMID:41296727
- PGM: acts upstream of or within, IMP PMID:16344262
- SGR2 (shoot gravitropism 2 (SGR2)): acts upstream of or within, IMP PMID:16344262
- SGR5 (C2H2-like zinc finger protein): acts upstream of or within, IMP PMID:18259878

GO term: detection of gravity
The series of events in which a gravitational stimulus is received and converted into a molecular signal.
Identifier: GO:0009590
Parent terms: is a detection of external stimulus; is a detection of abiotic stimulus; is a response to gravity
